Transcription factor: Spi1 (Spi-1 proto-oncogene) (part 5 of 11)
Species: Mus musculus
Database: UniBind robust binding sites
Method: ChIP-seq peaks with a well-placed motif match, within 1000 bases of a transcription start site; from most of the collection's experiments

Genes with a site, most supported first, continued:
Gm38376, Eya1, Fam135a, Gm37580, Gm38070, ENSMUSG00000099576, Rps27a-ps1, Itm2c, Scly, Or6n2, Gja1, Gm47697, Tle5, Mir26a-2, Mettl1, Zmat5, Uqcr10, ENSMUSG00000077524, Gm11188, Kctd11, ENSMUSG00000085044, Milr1, Gm48398, Snx13, Ppp2r3c,
Slc25a29, Gm48632, Calml3, Dek, Itga1, Gm49395, 4933413J09Rik, Glt8d1, Spcs1, Gm24998, Gm49137, Trav8-2, Trav14-3, Mtmr9, Tmem106c, Spats2, Pam16, Dnaaf8, Bmerb1, Ifitm7, Kalrn, Gramd1c, ENSMUSG00000095243, Gfer, Zfp799,
ENSMUSG00000092512, AA388235, Mydgf, Lclat1, Mta3, Msh2, Pcdhgc4, Rnaseh2c, Capn1, Rom1, Prpf19, Neurl1a, Vwa2, Plxdc2, Mrpl41, ENSMUSG00000082951, Nr4a2, Ifih1, Ypel4, Aplnr, Or4c117, Cat, Spg11, AI847159, Snrpb2,
Mecom, Actrt3, Etfdh, 4930579G24Rik, Gm19439, ENSMUSG00000104135, Vps45, Gm15986, Eif4e, Aqp3, Pcgf3, Gm13831, ENSMUSG00000105150, Brca2, ENSMUSG00000065770, Cav1, St3gal5, Nat8f2, Rpn1, Jagn1, Aicda, Etnk1, Isoc2b, ENSMUSG00000087915, Xntrpc,
Rnf121, Xndc1, Cd19, Gm28198, Cars1, ENSMUSG00000086828, Gm45406, Brme1, Cc2d1a, ENSMUSG00000090043, Gm52979, Acd, Cdh1, Zfp276, Dnm2, BC050972, Osbpl10, Shroom4, Lonrf3, Amot, Arhgap6, ENSMUSG00000099179, Kctd18, Abcb6, Fam124b,
Gm16092, Gm7592, Gm55258, Arl4c, ENSMUSG00000100247, ENSMUSG00000083613, Rpl35rt, ENSMUSG00000066752, Gm7871, Ifi202b, Exo1, Smyd3, Fabp7, ENSMUSG00000085035, Slc36a2, Sat2, P2rx5, Nek8, Rpl19, Krtap4-25, Acot1, Tmed8, Samd15, Gm7214, Klhl3,
Gm48500, Ice1, Cep72, Srek1, Fdft1, Dach1, ENSMUSG00000115800, ENSMUSG00000115652, Mir3079, Prpf40b, Ubald1, Anks3, Gm49611, Gm15966, Noxo1, A930002H24Rik, Gm50211, Or5b94, Uhrf2, ENSMUSG00000114443, Btaf1, 1700122C19Rik, Gfra1, Gm13616, Fastkd1,
Them7, Gm22953, Ctdspl2, Mageb3, E130215H24Rik, Ncoa6, L3mbtl1, Svs6, Kcnmb2, ENSMUSG00000106584, Gm38357, Mcoln3, ENSMUSG00000099114, ENSMUSG00000093240, Zcchc17, Snrnp40, Fhad1os1, Gtpbp10, Orc5, 6030443J06Rik, Smarcd3, Ccng2, ENSMUSG00000106028, Erp29, Gm43150,
Cbx3, Exoc6b, Gm44000, Zfp579, Zfp667, Ceacam2, Kif7, Atg16l2, Atp2a1, Ankrd10, Mir7238, Gm10060, Thsd1, Gm45833, 2310022B05Rik, Sprtn, Or10d4c, ENSMUSG00000111236, Anp32a, Gm37023, Tfdp2, Scn5a, ENSMUSG00000081004, Lmbrd1, Gm23984,
Gm29453, Ctdsp1, ENSMUSG00000099204, Tmem37, Ptgs2, Ptgs2os, Teddm2, Mir8114, Slamf1, Mif, Dapk3, Tmpo, Tsfm, Ddx56, Tns3, Maml1, ENSMUSG00000081107, Rai1, Mmgt2, Fbxw10, Haspin, Msi2, C030037D09Rik, Gm12348, Fam187a,
Slc25a19, Gm48607, Mia2, AI463170, Med6, Trmt61a, Gm7712, Rsl1, Ell2, Msh3, Dhfr, Gm47577, Vcl, Trav14n-3, ENSMUSG00000115138, Angpt1, Eif4a2, Bdh1, Gm15743, Popdc2, Bbx, Gm2349, Gm6712, Mapk14, Gtpbp2,
Gm49938, Arhgap28, Cetn1, Ccbe1, Gm15958, ENSMUSG00000117948, Plaat3, Eml3, ENSMUSG00000092617, Rbm45, Gm13792, Gm13818, Apip, Pdhx, Dstn, Gm14276, Mafb, ENSMUSG00000088063, Sirpb1c, ENSMUSG00000106508, Arhgef11, ENSMUSG00000093230, Arnt, Inka2, Rtca,
Frrs1, Gclm, Gm11915, ENSMUSG00000084939, Gm12730, Hpdl, Tmem51, Tmem51os1, Gm13091, Gm22573, ENSMUSG00000106133, Gm5553, Tmem128, Slain2, Dipk1a, Dnah10, ENSMUSG00000106082, Gm50474, Zfp68, Gm42815, Eif3b, Fry, Tmem106b, Gm44050, Anxa4,
Itfg2, ENSMUSG00000107728, ENSMUSG00000097266, Gm16184, Plekhf1, Gm15880, Gm32676, Qprt, Kat8, Stk32c, Gm15353, Cln8, Hdnr, Zfp963, Babam1, Ddx39a, Kctd19, Lrrc36, Kars1, Terf2ip, Gm48726, Or10g9, Mcam, ENSMUSG00000097617, Ddx6,
Slc35f2, Adpgk, Gm9917, Dalrd3, Tbc1d25, Cetn2, Haus7, Fam178b, Gm18800, Asic4, Gm5257, Thap4, Atg4b, Slc26a9, Gm38238, Smpd2, Ppil6, Gm35154, Gnaz, ENSMUSG00000090230, Hal, Gm5176, Tmbim4, Pla2g3, Sec61g,
Cnot6, Mir7115, Blmh, Gm24989, Nos2, Heatr6, Gm11531, Tex2, Gm10465, Kcnk13, Ppp1r13b, Mta1, ENSMUSG00000044081, Zfp65, ENSMUSG00000114125, Polk, Mustn1, Txndc16, Gpr137c, Psme1, Zmym5, 2410022M11Rik, Prr5, Gm49601, ENSMUSG00000116570,
ENSMUSG00000116811, Ets2, Gm50316, H2-Q10, Pot1b, Gm50040, Gm49972, Cdk2ap2, Frat2, Gm37975, Med22, Rpl7a, Gm23969, 1700001O22Rik, Gm13565, Gm38236, Ift70b, Ambra1, Jag1, Rspo4os, Tox2, Cables2, Sirpb1a, Syt11, Rnpc3,
Gm18330, Cdh17, ENSMUSG00000081384, ENSMUSG00000084119, Stil, P3r3urf, Gm49337, Gm12941, Hmgn2, Selenon, D5Ertd579e, ENSMUSG00000106837, ENSMUSG00000052154, Gm26872, Glmn, Rpap2, Gm15627, Ptcd1, Cpsf4, Gm26640, Dnah6, Smyd5, ENSMUSG00000089781, Irak2, ENSMUSG00000080719,
Vmn2r-ps34, Rassf8, ENSMUSG00000085658, Sertad1, Zfp507, E130304I02Rik, Snrnp70, Gm44830, Hddc3, Mosmo, Xpo6, Gm23445, Cul4a, Pcid2, ENSMUSG00000110374, Msmo1, Slc25a42, Ell, Get3, Kifc3, Gm33023, Sdr42e1, Foxf1, ENSMUSG00000098560, Gm23316,
Zfp266, Ice2, Me1, Ip6k2, Lamp2, Htatsf1, Gdi1, ENSMUSG00000088278, Bag2, Gm22786, Lrrfip1, ENSMUSG00000099959, Mir6903, ENSMUSG00000100954, ENSMUSG00000102964, Fcrl6, Ifi208, Akap12, Fuca2, Gm48864, Calhm5, ENSMUSG00000112662, Mir5615-2, Chpt1, Shmt2,
ENSMUSG00000065806, Trp53, Nlk, Ccl1, Mir21a, Igfbp4, Meox1, Kif18b, Gh, Gm47567, Mir673, Klc1, Gng4, Zscan26, Gm37698, Gm48078, 1700029F12Rik, Gm47008, Usp54, Gm37194, Gm43766, ENSMUSG00000021983, Gm49165, Nadk2, ENSMUSG00000097805,
ENSMUSG00000095792, Fbxo32, Mfng, Gm49713, Pigx, Cep19, Gm49735, Gm49603, Gm19807, Pcdhgc5, Tmed7, Elac1, ENSMUSG00000117813, Gm2176, Gm47272, Sall3, Zdhhc24, Gm47735, Tbc1d12, Prlhr, Tmem250, Snora43, Stkld1, Stxbp1, Ldlrad3,
Kcnip3, Cbfa2t2, Fitm2, ENSMUSG00000053353, Slc9a8, Ptpn1, ENSMUSG00000087648, Ttc14, Mir7013, Gm43554, Gm22581, Gm42783, Wnt2b, Adgrl2, Rars2, Orc3, Mllt3, Gm12631, Gpbp1l1, Gm22154, Stpg1, Mmp23, Sri, Gm42686, Sparcl1,
Gm22270, Rnf212, Zfp932, ENSMUSG00000097863, Mir7030, Pitpnm2, Bud23, Mir182, Lrguk, Cyren, Gm25283, Hoxa7, Nod1, Gabarapl1, ENSMUSG00000062235, Rnf169, Gm20476, 4833411C07Rik, 1700125H03Rik, Tmem161a, Nxnl1, Gm45430, ENSMUSG00000106513, Ei24, Gm47205,
Fdx1, Exph5, Plscr2, Plxnb1, Gm27002, ENSMUSG00000080848, Mir5617, Fgf13, Mtm1, ENSMUSG00000048709, Rnf128, ENSMUSG00000088000, Gm26418, Rev1, Ptma, Gm8004, ENSMUSG00000054412, 1700025G04Rik, Cep170, Gm24919, ENSMUSG00000111888, Mir6908, Plpp2, Mbd3, Dusp6,
Tbrg4, Fbxo39, Ctns, Shpk, ENSMUSG00000065820, Fzd2, Cep112os1, 1700092K14Rik, Gm47552, ENSMUSG00000114028, Gm38170, ENSMUSG00000102313, ENSMUSG00000102332, H4c18, 1700011B04Rik, Rab24, Bmp1, Gm49164, Naa16, Gm48987, Dzip1, Rictor, Trib1, Lypd2, Dnajb11,
Tbccd1, Hes1, Gp5, Dynlt1f, Igf2r, Mir5125, Decr2, ENSMUSG00000086534, Zfp81, Or2h2, Rpl21-ps6, Ubxn6, Ddx11, Eif2ak2, Gm18763, 4933424G05Rik, ENSMUSG00000118117, Cd63-ps, Ppp1r14b, Wdr74, Fads2, Ms4a19, Dock8, Glis3, Nolc1,
Gm37894, Psmb7, Gca, Prg3, Chst14, Capn3, Gm14011, Sdcbp2, Vapb, Tpd52l2, Prpf6, Tbx15, ENSMUSG00000072381, ENSMUSG00000088947, Mup7, Col27a1, Cyb5rl, Trit1, Heyl, Marcksl1, Rcc1, Cdk5, Nrbp1, Gm9970, Commd8,
Tmem165, Ppbp, ENSMUSG00000104830, Dnajc30, Gm7291, ENSMUSG00000072999, Wnt7a, ENSMUSG00000108804, Gnb3, ENSMUSG00000097675, Bicd1, Polr1g, Zfp114, Numbl, ENSMUSG00000084974, ENSMUSG00000108737, Gm57190, Pdzd9, ENSMUSG00000108935, ENSMUSG00000097343, Gdpd3, Saraf, Gm5787, ENSMUSG00000110575, Elmod2,
Pdpr, Map10, Gm20416, Bkgd, ENSMUSG00000111504, ENSMUSG00000097111, ENSMUSG00000059237, ENSMUSG00000104432, ENSMUSG00000098888, Impdh2, Lrrfip2, Limd1, Atp6ap2, Uxt, A230072C01Rik, Taf9b, Pak3, Gm6801, ENSMUSG00000085965, Gm37198, Tmcc2, ENSMUSG00000102277, Mir199a-2, Dnm3os, Cfap45,
Opn3, Chml, Sde2, Slc29a3, ENSMUSG00000112326, Gm16268, Gm20456, Sptbn1, Cpeb4, Mir6924, ENSMUSG00000085245, Tepsin, Ndufaf8, Mcrip1, Sectm1b, Gm10433, Gm22079, Dync1h1, ENSMUSG00000097476, Gm5628, Secisbp2, Gm47583, Zfp369, Ptdss1, Mterf3,
Ctsg, Mir16-1, Mir15a, Tnfrsf10b, Kbtbd6, Gm24770, Gm49095, Gm22353, Gm49254, Sgsm3, Ddn, ENSMUSG00000037438, Mgrn1, Hapstr1, Ube2l3, Masp1, Bex6, Cramp1, Ggnbp1, ENSMUSG00000093323, ENSMUSG00000098716, Sh3gl1, Dpp9, Osbpl1a, ENSMUSG00000088659,
Lrrn4cl, Tle4, Ankrd22, Ppp1r3c, Gm50112, Zbtb34, Ttll11, Dync1i2, ENSMUSG00000076234, A930018P22Rik, Lce1g, Gm15264, Casq2, Wwp1, ENSMUSG00000088367, Mrpl37, Plch2, Pcdh7, ENSMUSG00000106205, Gm42727, Tmem175, Ptpn11, Mepce, Gpc2, Stag3,
Gm43720, 4930573C15Rik, ENSMUSG00000099244, Mkrn1, Gm10244, ENSMUSG00000107543, Tacstd2, Fxyd4, Adipor2, Fgf23, Apold1, Kras, Gm15706, Gm15494, Zfp112, Fbl, ENSMUSG00000109015, Gapdhs, ENSMUSG00000078380, Saa3, Zdhhc13, Mesd, Gm49493, ENSMUSG00000088542, Gm49320,
E030037K01Rik, Ifi30, Nr3c2, Rnf166, Cep126, Gm47090, ENSMUSG00000111189, Gm20612, ENSMUSG00000093759, Myo1e, Sltm, ENSMUSG00000085541, 4930447F24Rik, Iho1, Gm25456, Crtap, D730003K21Rik, ENSMUSG00000111498, Zfp275, Bivm, ENSMUSG00000102140, Wdfy1, Agap1, Gm27184, Tmem185b,
Dbi, ENSMUSG00000101791, ENSMUSG00000088779, Lhx9, Gm22434, H60b, Mir7663, Tysnd1, ENSMUSG00000085468, Ptbp1, E130317F20Rik, ENSMUSG00000111968, Yeats4, Gm48772, Lemd3, ENSMUSG00000087163, Gm29585, Xpo1, Or2y1e, Pitpnm3, Smg8, Acly, ENSMUSG00000064702, Mir6933, Rptor,
Lrrc72, Heatr5a, Ighm, Gm47665, ENSMUSG00000106440, Zfp322a, ENSMUSG00000100022, ENSMUSG00000114638, ENSMUSG00000113492, Gm48623, Zfp458, Ssbp2, 1700006H21Rik, Appl1, ENSMUSG00000065894, Or10g1, Pinx1, Gm24258, Rubcnl, Slc25a30, Rida, Pop1, Cpsf1, Card10, Gm24927,
Fam43a, Gm26769, Btg3, Il10rb, Gm49641, Kcnj15, Erg, Gm41517, Gm26885, Gm50455, H2-Q2, Pla2g7, Fbxo11, ENSMUSG00000025783, Rbm17, Gm13358, Mmadhc, Gm13483, Atp5mc3, Arfgap2, Defb26, Dusp15, Ndrg3, Wfdc10, Wfdc9,
Pde7a, Prkci, S100a5, Hsd3b5, ENSMUSG00000105509, Gm23432, F3, Gm43823, Chchd7, Nbn, Gm24607, Arid3c, ENSMUSG00000081553, Orc1, Prpf38a, Gak, Gm24840, Gm43756, Fam220a, Smim10l3, Rasl11a, Gm23231, Ggcx, Tcf7l1, Klrb1b,
Gm44511, Gm15781, ENSMUSG00000088555, Svip, Nmb, ENSMUSG00000030664, Tial1, Fgfr1, Mak16, Ubxn8, Dlat, Gm37879, C430002N11Rik, Rnf123, Ccdc12, 4930520O04Rik, Gm47126, Ints6l, Ftx, Reps2, Gm15207, Poglut2, Gm16107, ENSMUSG00000073628, Drc11,
4930434B07Rik, D2hgdh, 3110009E18Rik, Pik3c2b, Nmnat2, Gm37731, B4galt3, Ifi204, Or6k4, Lin9, ENSMUSG00000102276, Capn8, Gm37027, F930017D23Rik, Bsg, ENSMUSG00000053603, Fgd6, 4921536K21Rik, Ubtd2, Gm12150, Gm16033, Trim41, Vdac1, ENSMUSG00000108457, Srr,
E230016K23Rik, Usp32, Scpep1, Mllt6, Gm22000, Gm11697, Gm29541, Arhgap5, 2210039B01Rik, Plekhg3, Vipr2, Sp4, Psmg4, Smn1, Kif2a, ENSMUSG00000114656, Gm21181, Dnase1l3, Gm48321, ENSMUSG00000099966, Cma1, LOC139637971, Bik, Tubgcp6, Gm4544,
Scarf2, Tbc1d23, Gm49657, ENSMUSG00000092366, Gm49887, Srd5a2, ENSMUSG00000055795, Zfp532, Ccdc85b, Frmd8, Mir192, Mir194-2, Anapc2, Ssna1, Gm13546, Gm13581, Erich2, Sp9, Zc3h15, Pax6os1, Eif2ak4, Adra2b, Snhg17, ENSMUSG00000083436, Zfand1,
Slc50a1, Gm43329, Stxbp3, Rigi, B4galt1, Rusc2, E2f2, Perm1, Fzd1, Gm6543, Tyms, Gm25721, Thoc2l, Gbp11, Zfp644, Gm28039, Gm43593, Gm43409, ENSMUSG00000104932, Pilra, Gcc1, Gm26008, Zfp746, Zfp862-ps, Gprin3,
Ccser1, Tpra1, Mir7042, Gm18981, Cic, Haus5, Gm21982, Sbsn, Garre1, Nav2, Gm45715, Gm44980, ENSMUSG00000099137, Or51q1, Fhip1b, Lrrc27, Gm45328, Gm34623, Ushbp1, Lsm6, Syce2, Rab4a, Ttc13, ENSMUSG00000110915, Pigyl,
Pate11, Ppib, Gm42470, 2010315B03Rik, Dynlt3, Nkrf, Med12, Gm16459, Gm4785, ENSMUSG00000041878, Hspe1, Map2, Gm26110, Kcnh1, Gm6983, Dnmt3l, Gm38575, Pawr, Bloc1s1, ENSMUSG00000104244, Trim16, ENSMUSG00000087398, Ska2, Prr11, Vezf1,
Npas3, Ppm1a, Ighv8-15, 4930518P08Rik, ENSMUSG00000097932, Gnpnat1, Or6e1, Cdadc1, Kif13b, 9930012K11Rik, Gm49010, ENSMUSG00000115116, Marchf6, ENSMUSG00000102297, Usp7, Zdhhc8, Ubxn7, Cd200r4, Zfp995, Rpl10a, Gm49889, Gtf2f1, ENSMUSG00000109739, Slc23a1, ENSMUSG00000099111,
ENSMUSG00000099157, 9030625G05Rik, Cd226, Kdm2a, Pacs1, Mamdc2, Pdcd1lg2, Fam107b, Gm25147, Sp3os, Nsfl1c, Zfp663, Mir7007, Fndc3b, Gm8109, Snord73a, ENSMUSG00000097299, ENSMUSG00000074398, Trim45, ENSMUSG00000105923, Gm42704, Ints8, Kif24, Nudt2, Tgfbr1,
Zfp37, Rlf, Spocd1, Med18, Gm22767, Ece1, ENSMUSG00000087943, ENSMUSG00000092909, Gm52956, ENSMUSG00000077832, Stim2, Uso1, Chfr, 2900026A02Rik, Micall2, Mafk, Gm43298, Gm37397, Pyurf, Tia1, Tmem160, ENSMUSG00000108360, Gm50092, Cd79a, Zfp850,
Ftl1, ENSMUSG00000091496, Serpinh1, Gm44652, Gm44745, Rbbp6, ENSMUSG00000108452, Lcmt1, Gatd1, Mob2, Cd81, 6820431F20Rik, Aktip, Plekhg4, Maf, Mvd, Yap1, Gm45494, Epor, Gm48272, ENSMUSG00000111673, Usp28, Dixdc1, Glb1, Tmppe,
Slc22a14, Tmem255a, ENSMUSG00000099126, Rdh10, Gm28416, Gm11576, Acadl, Gm37644, Gm37839, Mpz, ENSMUSG00000089363, Gm8899, Gm48061, Gm5950, ENSMUSG00000055704, ENSMUSG00000111897, Gng7, Gm47082, Eef1akmt3, Gm11963, Gm11979, ENSMUSG00000045877, ENSMUSG00000082530, ENSMUSG00000084153, Gm12661,
Mfap4, Usp43, Smg6, Slfn1, Ppm1e, Or4d2, Retreg3, Tubg1, Pecam1, 6030468B19Rik, Socs3, Gm11766, 0610009L18Rik, Dnajc27, Ddx1, Taf1b, ENSMUSG00000070192, Gm24233, Ighv5-2, ENSMUSG00000094787, ENSMUSG00000113923, Tbca, ENSMUSG00000115523, Prxl2a, Abhd4,
Adcy4, Gm46506, ENSMUSG00000099034, Gm9697, A230028O05Rik, ENSMUSG00000093912, ENSMUSG00000084671, ENSMUSG00000116888, ENSMUSG00000117289, Fndc1, Ccr6, Acat2, Paqr4, Ube2i, Ccdc167, ENSMUSG00000117434, Abcg1, Pde9a, Mrps10, Chsy3, Gm50418, Gm50428, Oosp1, Gm50255, Echdc3,
Nacc2, Snora17, Fpgs, Gm35202, Erich2os, Lbp, Zbtb46, Gm23592, ENSMUSG00000106553, ENSMUSG00000103695, Ctso, Gm22301, H2ac20, Pde4dip, Enpep, Bdh2, 4933421O10Rik, Haus6, Plin2, Patj, ENSMUSG00000085549, Elavl4, Trappc3, Snora44, ENSMUSG00000064949,
Eya3, Ttll10, ENSMUSG00000105375, Ube3c, Spink2, Gm43086, Atp5me, ENSMUSG00000118523, Gm26897, ENSMUSG00000106825, LOC118567373, ENSMUSG00000076530, Gm44278, Gm44147, Mypop, Cblc, Egln2, Klk1b7-ps, Cpt1c, ENSMUSG00000110350, Mphosph10, Mcee, AU020206, Wnt11, Or52d1,
Or52w1, Gm45355, Clrn3, Zfp511, Tubgcp2, Gm44784, Gm7669, ENSMUSG00000109579, Slc7a6, Gm47321, Gm47319, Pin1, Olfm2, S1pr2, ENSMUSG00000110747, Gm36435, Btg4, ENSMUSG00000111092, Stag1, Gm53065, Boll, Gm37779, ENSMUSG00000081130, Ro60, Tnfsf4,
Uck2, ENSMUSG00000102909, Cr2, Lrp11, ENSMUSG00000112332, Cpm, Gm15961, Gm11966, Mir6919, Med31, 4930563E22Rik, Timm22, Hnf1b, Gm37179, Hoxb6, Dcakd, Afmid, Tk1, Qtgal, Fkbp1b, Mir5135, Plek2, Gtf2a1, Ston2, Lyset,
Moap1, Kif26a, ENSMUSG00000082396, Gm47732, Gm48566, Lysmd3, Tcstv6a, Ywhaz, Gm49553, Hnrnpa1, Zdhhc14, Mmp25, ENSMUSG00000080342, Gm49868, BC051537, Ly6g6c, Abhd16a, Gm20495, Mtcl1, Gm49937, Spdya, Cebpzos, Kcnk12, Arhgap12, Mir1901,
Gm5688, Bin1, Gm50144, Actn3, Marveld1, Scd1, Gm16298, ENSMUSG00000104034, Il36g, Golga1, Gm44027, Epc2, Nup35, Snap23, Cdan1, Mir7685, Mir124a-3, ENSMUSG00000098051, Dnajc19, 1700017G19Rik, ENSMUSG00000058360, Pmf1, Gm19710, Gm45354, Ptgfrn,
Sike1, Dkk2, Coro2a, Ptpn3, Svep1, Glis1, Gm23138, Prdx1, ENSMUSG00000080615, Padi3, Gm43769, C78283, Fam222a, Acads, Kntc1, Rsrc2, B230377A18Rik, Zcwpw1, Zkscan5, Katnal1, Hnrnpa2b1, Rtkn, Chchd6, Tmem121b, Hdhd5,
Klrk1, ENSMUSG00000107839, Gm15873, Vmn1r77, Zfp606, Pglyrp1, Gm44699, Klk1b2-ps, Pold1, Mir9-3hg, Trim6, Or56a5, Or2ag1b, Stk33, 1700095J03Rik, Gm23100, Rnf141, Gm45473, Gm31408, ENSMUSG00000095118, ENSMUSG00000096263, Ube2q2, Mpi, Gm2553, Gm28959,
Golga4, Gm47092, Cask, Yipf6, Efnb1, Atp7a, Eif1ax, Il1rl2, Gpr45, Gm28112, Hjurp, Gm53038, Timm17a, Hmcn1, Zup1, Stox1, Ptprb, Stc2, Atox1, ENSMUSG00000085532, Alox12b, Rabep1, Nup88, Rpain, Rtn4rl1,
Vmp1, Ptrh2, Mpo, Cnp, Gm18115, Immp2l, Actn1, Ccdc177, Clba1, Ighv8-16, H2bc9, Gm47076, Gm47709, Gm47250, Tent4a, Gm4813, ENSMUSG00000114506, Zcchc24, Gm49030, Gm49192, Gm48955, Tbc1d4, 8430426J06Rik, Rrp7a, Parvb,
Cep20, Thap7, Gm49785, Snx4, ENSMUSG00000086324, Adgrg7, Fpr2, Fpr3, Srrm2, Fbxl16, Aars2, Chaf1a, Fut4-ps1, Mllt1, Ino80c, Lars1, 4930503L19Rik, Stard6, Sart1, ENSMUSG00000117959, Drap1, AI837181, Map3k11, Pcnx3, Tmem141,
ENSMUSG00000100135, Or4c126, Gm13875, Oip5os1, Ncaph, Gm826, Tm4sf1, Hax1, ENSMUSG00000095580, Slc16a1, Gm42516, Ndufaf4, ENSMUSG00000092723, Bmp8a, Fabp3, ENSMUSG00000073752, Clcn6, Napepld, Gm42951, ENSMUSG00000072962, Sepsecs, Adamts3, ENSMUSG00000081282, Gna12, Gm43598,
Gm43597, Thsd7a, Mdfic, Arf5, Gm13860, Klrg2, Gm44731, Pals2, Gm43893, Gm15475, Slc25a26, Clec4d, Bmal2, Ppp6r1, Gm44878, Kptn, Fam98c, ENSMUSG00000099098, Gm18782, Lrrc32, Scnn1b, Krtap5-25, Mcemp1, Slc7a2, Crtc1,
Neto2, Hp, Snai3, Gm45874, Gm31871, ENSMUSG00000064791, Gtf2a2, Myzap, Twf2, Gnai2, ENSMUSG00000089718, Gm14541, Drp2, Lipt1, Chst10, Lrtm3, Nucleolin, ENSMUSG00000073627, Gm18801, Eprs1, ENSMUSG00000097261, Mir29b-2, Mir29c, Cr1l, Rps2-ps3,
Dse, Gm47992, Tbxa2r, Gm33677, Stat2, Nudcd3, A730071L15Rik, Trim7, Tvp23b, Psmb6, 4930544D05Rik, Atad5, Myo1d, Asic2, ENSMUSG00000085992, Stac2, Map2k6, Ttyh2, Snhg20, ENSMUSG00000088529, Mir6516, Dld, Hdac9, Pax9, Serpina3n,
Ccdc85c, ENSMUSG00000102528, Gm22013, ENSMUSG00000086698, Serpinb6a, Gm47509, ENSMUSG00000114491, Gm47216, F2r, Selenok, Drgx, Rnf17, Adam28, Gm37310, ENSMUSG00000115568, Osr2, Sharpin, Cdpf1, ENSMUSG00000086424, Osbpl11, Iqcb1, Gm49555, ENSMUSG00000051297, Mrpl28, ENSMUSG00000092415,
ENSMUSG00000082103, Slc35a4, Apbb3, Trim36, Rpl21-ps8, Gm50132, 4833407H14Rik, Gm13397, Pbx3, 9030204H09Rik, Or8u9, Gm14137, Stard9, Shc4, Eid1, Mir6339, Tmx4, Cd93, Cstdc2, Gm14132, A530013C23Rik, Npepl1, ENSMUSG00000097786, Hspa4l, Gm5103,
Anp32b, Foxe3, Slc25a34, H6pd, Errfi1, 1700045H11Rik, Tnfrsf25, Mib2, Gm22249, Gfi1, Cmklr1, Oas1g, Trafd1, Gm42020, Castor2, Mir3965, Gm43372, C1galt1, Mios, A430035B10Rik, Cul1, ENSMUSG00000052241, Igkv17-121, Sh2d6, Add2,
Gm44178, Tigar, ENSMUSG00000106883, Mir680-1, Klra14-ps, ENSMUSG00000109080, Zfp582, Cadm4, Phldb3, Tshz3, Shank1, Aldh16a1, Gm44616, Igf1r, Klhl25, Trim5, Eif3f, Sdr42e2, Gm32816, Lrrc56, Ctsd, Ing2, ENSMUSG00000074357, Ano8, Mir8109,
4930535O05Rik, Tppp3, Gm5119, Clmp, Gm47596, Tspan3, Vps13c, Gm9540, Ss18l2, ENSMUSG00000083587, Gm22090, Fgd1, ENSMUSG00000086695, Gm29114, Gm15479, Gm36975, Gm37069, Ginm1, Ppil4, ENSMUSG00000110958, Mcu, ENSMUSG00000071280, Cisd1, Specc1l, Zdhhc17,
Lgr5, ENSMUSG00000098162, Gm47840, ENSMUSG00000086686, Med7, ENSMUSG00000082116, Sqstm1, ENSMUSG00000049427, ENSMUSG00000098995, Brip1, Samd14, Abca8a, Grin2c, Fbf1, Gm12589, Brms1l, Ccnk, Gm35558, Crip2, Gm37944, ENSMUSG00000106601, ENSMUSG00000089624, Gm7614, ENSMUSG00000104997, H2ac6,
Nrn1, Gm48070, Parp8, 4931414P19Rik, Gm4278, 4930449E01Rik, Osmr, Lifr, Dnajc21, Gsdmcl-ps, ENSMUSG00000097068, Mcrs1, 1700120C14Rik, Parn, Slc25a1, Or2l13b, Stfa3, Upk1b, Son, Rnaset2a, Gm49673, 1700022N22Rik, Tsbp1, ENSMUSG00000096022, Ddr1,
Or12d13, Gm6225, Cul2, Lama3, ENSMUSG00000103616, Commd10, ENSMUSG00000117588, Hmgxb3, Myo5b, Clcf1, ENSMUSG00000093346, Cdc42ep2, Atl3, Tmem138, Cyb561a3, Psd, Gm23691, Gm37437, Gm13538, Gm13563, Bbln, Ehf, Caprin1, ENSMUSG00000076233, Gm22676,
Blvra, Tpx2, Plagl2, Mmp9, ENSMUSG00000052368, ENSMUSG00000065361, ENSMUSG00000102505, ENSMUSG00000103012, Gm30292, H2bc21, ENSMUSG00000105355, Gm43097, Ndst3, Ostc, Sdr16c6, Cimip2b, Atg4c, Eif2b3, Meaf6, Gm12932, Espn, Lmbr1, ENSMUSG00000097561, Nom1, Gm43094,
1700069L16Rik, Ficd, Gm17833, Gm30657, Tbx3, Sh2b2, Atp5mf, 1700019G24Rik, ENSMUSG00000107574, Gm45051, Gm7498, Spr-ps1, ENSMUSG00000097730, Washc2, 9530062K07Rik, Dyrk4, Gm9567, Isoc2a, Mark4, ENSMUSG00000109307, Gm26920, Zfp566, Clip3, Proser3, Mir9769,
Snord34, Edrf1, ENSMUSG00000110115, Rnf170, Hook3, Gm45692, Gm38572, Gm45350, ENSMUSG00000109880, Lzts1, Zfp930, Csnk2a2, Gm53030, A330074K22Rik, 4732419C18Rik, Gm45866, Pard3, Mir199a-1, Nfrkb, Glce, Mir5133, Mir3109, Gm24615, Sema3f, Gorasp1,
Ttc21a, Gm26797, Ppp1r3f, Gk, Il2rg, Rgs20, ENSMUSG00000088916, Prkag3, Gm19027, Mir149, Gm7891, ENSMUSG00000076999, Gm20302, Gm4258, ENSMUSG00000096547, ENSMUSG00000098356, Ly9, Gm38358, Cnksr3, ENSMUSG00000112102, Gm33619, ENSMUSG00000097214, ENSMUSG00000112376, Asf1a, Fam241b,
Casp14, Rexo1, Klf16, ENSMUSG00000111919, Amdhd1, ENSMUSG00000117008, Atp23, Nabp2, Lgalsl, Gm12037, Gm12107, Gm16034, Col23a1, ENSMUSG00000081340, Tmem107, Cpd, Dgke, Psmd12, Gm47645, Zfyve26, Dnal1, Flrt2, ENSMUSG00000113134, Gm16084, ENSMUSG00000081576,
Bphl, A330076C08Rik, Gm4811, Zfp457, Gm8288, Zbtb35, Adk, A630023A22Rik, ENSMUSG00000115060, Extl3, Gm5089, C9, Ntaq1, ENSMUSG00000116287, Gm26822, Ccdc116, Ydjc, Gm25375, Stfa2l1, Fbxo40, Cd80, Boc, Mir3081, Gm37606, Dynlt1c,
Metrn, Gm49741, Cbs, 2410017I17Rik, Gm5687, Zfp521, Gm4949, Gm27026, Ppic, Tubb6, Zbtb7c, Gal, ENSMUSG00000117873, Tigd3, Tmem109, Gm45116, Asah2, Prdx3, Snapc4, Psmd5, Ermn, Gm10804, Elf5, Sema6d, Naa20,
Acss1, Ccm2l, Cpne1, Rbm12, Gm28036, Arfgef2, Nmd3, Slc25a44, Notch2, Rsbn1, Chil5, Gm42822, Lamtor3, Gm43689, Penk, ENSMUSG00000085996, Gm11943, Ubap2, Akna, ENSMUSG00000082592, Foxj3, Frg2f1, Gm12915, Prom1, Gm43176,
Atp10d, Hsd17b13, ENSMUSG00000072762, E130006D01Rik, Gm43246, Suds3, Gm43541, Bcl7a, Zfp655, Rny3, Fkbp9, Gm44770, Nup210, Setd5, Clstn3, C1s2, 1700028B04Rik, Rcn3, Luzp2, Crtc3, B3gnt6, Dgat2, ENSMUSG00000089306, Srcap, 1700008J07Rik,
Gm44623, Hras, Mrpl34, F2rl3, Mcm5, Mir709, Cenpt, Necab2, Zfp599, Gm39307, Gm16165, Il10ra, Plet1, Gm24289, Traip, Lrrc2, A630012P03Rik, ENSMUSG00000092463, ENSMUSG00000099287, Gm8424, G530011O06Rik, Uxs1, Gm29247, Hspd1, Gm25663,
Gm37802, Gm37450, ENSMUSG00000103653, Syt14, Ppp1r14c, Gm30698, Gm23223, Mir7659, Pcsk4, Reep6, ENSMUSG00000111923, Rpl6l, Gm17849, Gm22807, ENSMUSG00000082157, ENSMUSG00000092889, Msantd5, Or2t43, Or2b11, Mief2, Gm55648, Borcs6, Aloxe3, Tlcd2, Rnf135,
Rsad1, Gm11630, Gm20394, Rundc3a, Efcab15, Llgl2, Ubald2, Gm48695, Arid4b, ENSMUSG00000105924, H3c4, Gm28557, Gm10248, Tkt, Bmpr1a, Esd, Serp2, Gm49002, Cldn10, Gm49093, Gm49173, Krt1, Litafd, Gm49960, Gm18769,
St6gal1, Cldn1, Gm25848, Parp14, Gm49652, Polq, Pdcd2, Bicdl2, Pacsin1, ENSMUSG00000086867, Gnmt, n-R5s28, Gm49892, Zscan30, Nrep, Gm10549, Prdm6, Csnk1g3, 9330117O12Rik, Gm33732, Gm50178, Nfatc1, Gm50205, Myof, Slit1,
Hpse2, Gm6813, Tfpi, ENSMUSG00000081834, Rmdn3, Ddrgk1, Srxn1, Gmeb2, Gm25879, Tcea2, Eif5a2, 1700112D23Rik, Ctsk, Sec22b, Gm15999, Bcl2l15, ENSMUSG00000106093, ENSMUSG00000065132, Lef1, Gm43573, Rmdn1, Ube2j1, Dctn3, Ptgr1, Ttc39b,
Gm23443, Gm23845, Camta1, Gm43790, Slc10a4, Kdr, Mir7028, ENSMUSG00000086047, Camkk2, Gm43684, Gm15751, Sap25, Gm43600, Tmem178b, Zfp777, Ppm1k, Igkv1-132, Igkv1-131, Gm44186, Usp39, C87436, Gata2, Gm23244, Rassf4, Gm22946,
Gm17808, Gm43634, Gm44420, Klrd1, ENSMUSG00000089263, Gm26105, Art4, Cacng8, Gm3774, Gm5113, Rpl14-ps1, ENSMUSG00000089522, Coa4, Numa1, Zfp747l1, ENSMUSG00000087530, Zranb1, ENSMUSG00000054822, Ank1, Gm10689, Gm45238, Il12rb1, Rtbdn, Gm53022, ENSMUSG00000104168,
Cfap300, ENSMUSG00000110981, Peak1, Snx33, Sema7a, Pif1, ENSMUSG00000111580, Gm10634, Mthfsl, Gm17944, Zbtb38, ENSMUSG00000099373, Ccr2, Pola1, Tasl2, Wnk3, Mpp4, Gm28982, Gm6189, Gm15370, 4930440C22Rik, Selp, Dusp23, Arfgef3, Gm32926,
Olig3, Scml4, Gm18042, Ank3, Slc25a3, Ntn4, ENSMUSG00000112289, Osbpl8, ENSMUSG00000112722, Gli1, Xbp1, Cdk2ap1rt, Ccdc69, Mrpl22, Gm12712, Pitpna, Abhd15, Rpl9-ps1, ENSMUSG00000085586, ENSMUSG00000093004, Ikzf3, ENSMUSG00000089049, Axin2, Gm11683, ENSMUSG00000085844,
Adcy3, Gm49329, Cdkl1, Plekhh1, Rdh11, Pnma1, Unc79, Serpina3g, Actn2, H1f1, Tbc1d7, Gm47448, Fam193b, Naip5, Hcn1, Gm20769, Myh7, ENSMUSG00000114292, R3hcc1, Nudt18, 2310043O21Rik, Gm33251, Ankrd54, Gm49494, Hoxc4,
Gm49579, ENSMUSG00000116691, Pde10a, Plg, Acat3, Gm50295, ENSMUSG00000095947, ENSMUSG00000073405, BC023719, ENSMUSG00000117096, Srbd1, Rhoq, Tpgs2, AW554918, Pkd2l2, ENSMUSG00000100320, Seh1l, Gm26910, Gm50315, Stip1, Gm38275, Gm20616, Gm29863, ENSMUSG00000088220, ENSMUSG00000117958,
4833438C02Rik, A930004D18Rik, 4930426L09Rik, Pip4k2a, Zdhhc12, ENSMUSG00000090157, Eeig1, Fap, Klhl41, Gm13674, Mir670, Gm13905, ENSMUSG00000085417, Bdnf, Gm28042, ENSMUSG00000087458, Jmjd7, Gm36967, ENSMUSG00000092758, Mcts2, ENSMUSG00000096635, Sdc4, Zfp972, Tiparp, Cdc42se1,
Nudt17, Gm30484, Gm6520, Ggh, Kif12, Svbp, Gm13071, ENSMUSG00000088359, ENSMUSG00000105987, Babam2, Gm43147, ENSMUSG00000106190, Flt1, Vps50, Tmem140, Gm44073, D6Ertd527e, Gt(ROSA)26Sor, Gm44079, 4930417O13Rik, Dnai7, Kmt5c, Napa, Tmsb10b, ENSMUSG00000108333,
Gm35611, Lysmd4, 1700112J16Rik, Gm44860, Gm44676, Map6, Gm45312, Or51t4, Gvin2, Fimp1, 3930402G23Rik, Gm16350, Ap3m2, Golga7, Kcnu1, Hpf1, Gm15356, Lpl, Mvb12a, Slc10a7, Smad1, Gm45449, Dhodh, Ist1, Gm15655,
Aplp2, Hyls1, Pate2, Mir100hg, Abcg4, Cyp11a1, Gramd2a, Cilk1, Gm7364, 2900079G21Rik, Ccr4, Magea4, Tmsb15l, Tmsb15b1, Cfc1, ENSMUSG00000102985, Tmem237, ENSMUSG00000097573, Gm50472, Sp140l2, Ugt1a6b, Dtymk, Gm18666, ENSMUSG00000102474, Gm25336,
1700029M03Rik, Sdccag8, ENSMUSG00000103964, Gm37103, Gm48189, Rnf217, Gm31992, Gm16998, Krtap10-34, Caps2, Tcn2, Psme4, 4930469K13Rik, Wfdc21, ENSMUSG00000065251, Recql5, Endov, Mfsd2b, Gm48606, Adi1, Gm47954, ENSMUSG00000093114, Ppp4r4, Tedc1, Ighj2,
Ighj1, Ighd4-1, Ighv1-77, Zmynd11, Sfrp4, Gm6093, Gm47916, 4930447K03Rik, ENSMUSG00000114662, Msx2, Fgfr4, ENSMUSG00000077337, Cmya5, ENSMUSG00000114361, Esm1, ENSMUSG00000114369, Ppif, Pck2, Gzmb, ENSMUSG00000084465, Tpt1, Gm4285, Gm54621, Tbc1d31, Ly6a,
9030619P08Rik, Ncaph2, Lmf2, Troap, Gm34284, Ahsg, ENSMUSG00000084444, Mir1946a, Alcam, Gm21816, Clic6, Ripk4, A630089N07Rik, Gpr31c, Prdm9, ENSMUSG00000043801, Glp1r, Gm20496, Ehmt2, Vwa7, Mir6973a, Gm25128, Mrpl2, Trerf1, Lrg1,
Trip10, Prkd3, ENSMUSG00000073367, ENSMUSG00000117395, ENSMUSG00000117425, Gm50118, Vps37c, Zfyve27, Gpam, ENSMUSG00000118099, Casp7, Tubb4b, Usp20, Mir3154, Mir199b, Lhx2, Nmi, Cacnb4, Gm13670, Gm13936, Gm14225, Gm23925, Gm26003, Bmp7, Gnasas1,
ENSMUSG00000098342, Hltf, Tnik, Gm1527, Sec62, ENSMUSG00000105350, Plag1, Rad23b, Ak4, Coa7, Kif2c, Rspo1, Zfp362, Ahdc1, Mad2l2, Klhl21, Gm9768, Abcb4, ENSMUSG00000095205, Slc5a6, Gm15613, ENSMUSG00000107277, Cxcl3, Ccdc158, Zfp951,
Gm10359, Sgsm1, Pebp1, Gsx1, ENSMUSG00000107082, Tpk1, Lrrc61, Gm5111, Gm45021, Tmem176a, Tra2a, Igkv1-133, ENSMUSG00000107440, Nat8f4, Ruvbl1, Gm43999, ENSMUSG00000088595, Atp2b2, Gm44331, Rad51ap1, Gm44021, Slc1a5, Fkrp, Mir3100, Erfl,
Zfp60, Pdcd2l, Mrgpra6, Lamtor1, Gm32916, Chp2, Sgf29, 2510046G10Rik, Mcmbp, 1700120G07Rik, Ap2a2, Phaf1, Gm16156, Smco4, Icam4, Gm32742, ENSMUSG00000111629, Gm47271, Itga11, Tipin, Snx14, Faim, Mon1a, 4921523L03Rik, Ptpn23,
ENSMUSG00000111639, Mir1198, Gm14512, Gm15029, Eola1, Gm14842, Rps4x, Lhfpl1, Slc67a2, Gm5975, Xrcc5, Adipor1, Gm37552, Gm37559, Klhdc9, Mir7683, Il22ra2, Map7, Gm47929, D830039M14Rik, Stk11, Timm13, Nup37, Parpbp, Gm47669,
Cep290, Tmtc3, Nap1l1, Lrp1, Gm12091, ENSMUSG00000085090, Gm12159, Btnl9, Mir3061, ENSMUSG00000093572, Ybx2, ENSMUSG00000064856, Spata20, Hap1, ENSMUSG00000065767, Fcf1, Arel1, ENSMUSG00000080443, Tmem170b, Nol7, Arl10, Gm47417, Gm23502, ENSMUSG00000114575, Gm49134
